PTEN
Homo sapiens, Harmonizome dataset DEPOD Substrates of Phosphatases

phosphatase and tensin homolog. This gene was identified as a tumor suppressor that is mutated in a large number of cancers at high frequency. The protein encoded by this gene is a phosphatidylinositol-3,4,5-trisphosphate 3-phosphatase. It contains a tensin like domain as well as a catalytic domain similar to that of the dual specificity protein tyrosine phosphatases. Unlike most of the protein tyrosine phosphatases, this protein preferentially dephosphorylates phosphoinositide substrates. It negatively regulates intracellular levels of phosphatidylinositol-3,4,5-trisphosphate in cells and functions as a tumor suppressor by negatively regulating AKT/PKB signaling pathway. The use of a non-canonical (CUG) upstream initiation site produces a longer isoform that initiates translation with a leucine, and is thought to be preferentially associated with the mitochondrial inner membrane. This longer isoform may help regulate energy metabolism in the mitochondria. A pseudogene of this gene is found on chromosome 9. Alternative splicing and the use of multiple translation start codons results in multiple transcript variants encoding different isoforms. [provided by RefSeq, Feb 2015] (NCBI Entrez Gene Database, 5728)

Link: http://www.koehn.embl.de/depod/showp.php?gene=PTEN
Set type: phosphatase
Association: substrate-phosphatase associations from curation of literature and protein informatics databases
Measurement: association by data aggregation

Genes (5):
- PDGFRB (platelet derived growth factor receptor beta)
- PTEN (phosphatase and tensin homolog)
- SHC1 (SHC adaptor protein 1)
- PTK2 (protein tyrosine kinase 2)
- CREB1 (cAMP responsive element binding protein 1)
